# protein-glycine ligase activity, initiating

Organism: Drosophila melanogaster
Source: Gene Ontology annotations
Aspect: molecular function
Evidence codes: IBA biological aspect of ancestor; IDA direct assay

Catalysis of the posttranslational transfer of a glycine residue to the gamma-carboxyl group(s) of one or more specific glutamate residues on a target protein.

Genes annotated directly (2):
- TTLL3A (Tubulin tyrosine ligase-like 3A): enables, IDA PMID:19524510; IBA
- TTLL3B (Tubulin tyrosine ligase-like 3B): enables, IDA PMID:19524510; IBA

Identifier: GO:0070736
Synonyms: protein glycylase activity, initiating
Parent terms: is a protein-glycine ligase activity
